# MDAMB415 (part 2 of 2)

Organism: Homo sapiens
Source: Harmonizome dataset Heiser et al., PNAS, 2011 Cell Line Gene Expression Profiles
Set type: cell line
Association: gene-cell line associations by differential expression of gene across cell lines
Measurement: gene expression by microarray

disease: adenocarcinoma (mammary gland primary) (Cell Line Ontology, CLO_0007637)

Low expression, continued:
PFDN2, KRTAP15-1, OR7G2, PPP1R2C, PPRC1, CTCFL, CACNA2D4, MAP3K3, ALX4, DRP2, FAM43A, E2F5, IER5L, DYNLT2, DLL3, AMPH, NOLC1, CD83, IL13, CCDC102A, GADD45GIP1, AMN, FGF22, HMBS, DUOX2,
CLDND2, OAF, ADRB3, GAL3ST4, WHRN, ISLR2, JMJD4, ATP4A, MYO10, NES, ZFP42, SYDE1, VN1R2, KLK14, DTD1, KIF9, CCDC85B, LSP1, PRKAR2A, MRGPRX2, TAT, DAAM2, SLC46A2, GNLY, EIF2B4,
PCBP4, TMEM171, TRPM2, SLC1A6, ZFAND1, CGGBP1, UBAC1, ATP6V1C1, TLE1, PSD2, LIN28B, EIF3H, FLOT2, SPA17, CRLF1, ENPP7, OR6M1, CDC34, ELAVL3, DUS1L, SLC25A25, NLGN2, PTPDC1, H3-4, RYR1,
RHBDF2, CCDC88B, PPP2R1B, ZNF695, OR10G8, NEU3, MPO, DCST1, CCL24, ICAM5, PIK3AP1, LATS2, COL23A1, JAGN1, SLC46A1, KCMF1, AZIN1, LRRC25, CLCA4, POLR1F, RPS27A, GRM2, CLC, MYH3, MMS19,
NANOS1, TUT4, LOXHD1, PSD, PDX1, OTUD6B, LSM11, ARHGEF9, SACM1L, MAPKAP1, HSD11B1L, RASGEF1C, PIAS2, NAGS, SFMBT1, FAM78A, IER5, CCNJ, FGF23, COXFA4L2, KRT36, CD70, IGHA2, MLNR, ACSL6,
SALL4, CD8A, TULP3, TTYH1, TNFSF14, MEF2B, ZNF706, HTR1A, FSCN2, ISL1, LARS2, GNA15, PPM1E, MESP1, MKRN2, DSG2, SHOX2, GKN1, CPT1C, NMUR1, RPUSD2, DDX21, ZNF555, ATN1, CECR2,
AGXT, POLD3, UCK2, GABBR1, PTGES2, ZBTB47, AEBP1, ARMC1, LENG1, SGCE, PRRG1, EGR3, CRHBP, IGHV7-81, TTLL7, SHQ1, EIF3E, TNFRSF10B, SEPTIN6, HCFC1, PIK3R5, AIFM3, DUSP9, ZNF366, FOXD2,
ABLIM2, CAMSAP1, SEH1L, ITGA2B, GPSM1, SLC27A4, ACTA1, GADD45B, LIM2, FPGS, CLCN4, PDCD11, CTRC, CENPA, INPPL1, SURF6, GNB3, LAMC3, PAQR9, SLC24A5, CLNS1A, OSGIN2, FAM81A, MRPS2, CACNG2,
GNG8, PPP4R2, JAM2, GRM6, MS4A2, TG, RASGRP2, ANKRD28, AKAP1, GCM2, ACTL6B, CD79A, SCARF2, BRS3, EGR2, DPM3, ACY1, RPL9, MS4A12, VGF, RPL34, BLMH, TBCEL, PLCB2, ZNF775,
FTMT, MMRN1, LYPD2, KCNK4, FOXJ2, XIRP1, ECEL1, ELOA2, KCTD8, DOLK, BARHL2, SH2D2A, CDKN2D, LMO7, OLFM2, DUS3L, UBTD1, BAZ1A, ASB6, ADAMTS10, PLEKHO1, KLF1, CIITA, FOSL2, VEGFB,
ATP6V1H, JUN, CCL25, MYEF2, HCRTR2, ATP11C, FLNC, BEST2, VCPIP1, ITGB2, TTC27, F2RL3, ROBO1, SORCS2, ZEB1, PRKD3, TMPRSS5, AVEN, RNASE7, RPRML, SEZ6, PAX2, RPL35, TLCD1, OSBPL1A,
GREM2, CPEB1, TRIB1, GATA4, USP39, MAK, MC4R, RCSD1, SLC19A1, CLCN1, RRAGD, GPRIN1, LRP12, CDK8, SH3KBP1, ARL13B, HDDC3, GJC1, FAM53A, CHSY1, PANK1, ALPK1, ZNF19, CPSF3, RRP12,
TMEM187, PGM1, GSC, EFNA3, EGR4, RHCG, CHST2, HES6, PTRH1, CNKSR3, PMPCA, MED26, MNX1, FZD3, MIER2, MMP25, HVCN1, MYOM1, LY6G6D, CD7, FCRLB, KLHL30, BEX2, CYP2R1, FOXD1,
PHB2, ATOH1, ETS2, PARVG, PRDM8, TIAM2, ATP2C1, FBN3, SFTPC, SPTBN4, RGR, PRR18, NFKB2, TRBV5-6, RNF138, CRTAC1, TIGD3, KBTBD11, PWP2, CIMAP1C, KCNB2, SOX1, HOXA11, DUOXA1, TMPRSS11A,
CD300LB, ENPP2, IPMK, IKBKE, CPNE5, MON1A, MCF2L2, GSG1L, GRIN2C, PAAF1, TMEM64, PRNP, GPR156, B4GALT4, REEP6, NR0B1, RAB3IP, WDR6, FGF2, TPST2, KRTAP3-3, RRP1, SLC24A4, PABPC4, SLC9A3,
NMU, USH1G, FCER2, DAZAP1, ADAMTS17, TECTB, MRO, KCNQ1, ITIH2, OR4S2, RASGRP3, RAPGEF1, ITPKB, NRG2, PHF21B, WIPF1, FMNL3, RAB3IL1, DDX28, GPS1, CDT1, SMOC1, SIX3, CDON, EFHB,
MTMR14, POLR2D, CRTC2, B3GAT1, CADM3, TTF1, MAP2K7, RHEBL1, SGCG, PBRM1, RIC3, ABCA4, PPME1, SLCO5A1, RAD23B, TIE1, PMAIP1, ZNRF4, CLDN20, NTN1, HIPK4, EIF3F, ADCY3, ZNF556, DGKH,
OR1L4, CHRNE, MRPS25, UMPS, PTDSS1, RAD21, TBC1D5, DDX1, LTBP2, FCGR3A, GTPBP3, SLC22A11, SLC30A10, FBXO10, FMNL2, KCTD12, KIAA1143, RPS20, ACHE, CHI3L1, WNT10B, FOXK2, ANKS6, CACNA1E, IER3IP1,
SCGB3A1, SPART, RFXANK, NT5C1B, BRSK1, MGAT5B, THEM5, HDGFL1, USP19, RPS25, NUAK1, DARS1, ZFP2, ATP6V1E2, ALAS1, CRB2, STX1B, CIDEA, SPATA4, MLF2, KCNJ4, AP3B2, ELOF1, ZSCAN1, TLCD4,
KCNA2, DMRT2, BLOC1S3, CDC42EP2, MARS2, THOC7, FAM89A, FOXD3, SLC39A4, CYP11B2, TNFRSF19, TIGD2, USP36, LCTL, CUEDC2, MRAS, MLXIPL, EXOSC9, CPNE7, APOBEC3H, OPRL1, PIP5K1A, ISLR, SLC7A10, EXOSC4,
RIN1, EDA, TNFRSF1A, KDR, DPYSL3, CCDC62, PIGP, MIA, ZNF462, ITK, FEZ1, FOXC1, SMURF2, TP73, FOXE1, PHYHIPL, MCM4, SCML2, SH2D3C, ADARB2, SLC35B4, OR2B11, MYH10, FCGR2A, TAS2R5,
NDN, COX15, OLIG2, DOK5, PRPS2, HES7, SYT8, UNC45B, HYAL3, ADAMTS2, GRK7, TRMT5, UBR5, TUBB1, CLEC4C, RNF113B, JRKL, CBS, RAI14, SLC5A6, LARP6, TMEM70, EAF1, RASA3, POLR1A,
NADSYN1, SPAG5, NLRP6, JAZF1, CYP2W1, TRMT1, TERT, DYNC1LI1, TAF5, MTA1, KRTAP8-1, EIF4EBP1, AKAP8L, THNSL1, ATP8B3, SLC13A5, DLG4, POLR2E, VSX1, SEMA6C, GAB3, CCNA2, MAPK11, METAP1, KLHL20,
KIF13A, ANK1, PTPRH, CCNO, RPL14, ASPNAT, ORM1, TEKT1, MRPL4, SPAG4, POU4F1, PLK4, USP51, WDR18, CSPG5, ADAM23, SATB2, GIMAP8, GBE1, IGLV3-21, TAS1R1, MTNR1A, A1BG, COL7A1, DKC1,
SLC10A1, NAB1, MATK, NOVA2, CCDC124, RIMS4, LAMA1, WNT1, MARCHF9, CRYGN, HEMK1, SIX2, KCNQ4, SLC25A41, SCN11A, CORO2B, MSI1, FARSA, CASR, PKLR, TNNT1, KLHDC8A, FOXQ1, OLFML2A, MUSTN1,
FBXL7, HACL2, REXO1, RNF113A, KLK10, MEFV, LZTFL1, PITX3, IL17D, SCGB1A1, GALK1, SLC1A1, SOX21, KCNK3, DMXL2, MRGPRX3, CYB561D2, AKR1D1, DDX25, PYCR3, KLK11, CAV3, CLEC11A, PRELP, CEBPB,
PCDH8, PRPF4, GPBAR1, CHRNB3, ODF2, CDC37, GNB5, SEMA6B, SEC24B, RNF182, CHCHD4, IGFBP1, MOGAT3, ENY2, PRX, VGLL4, PTPRG, FOXF1, RSPO3, FZD7, RPS27, FYCO1, SLC25A18, RPSA, MATN1,
SPATA12, P2RX2, SLC22A7, ZNF384, DPEP2, GAD1, RPL4, GCG, FSTL3, RPS21, SUPT3H, CDH15, TFAP2E, PRKDC, SCN5A, PPM1M, COTL1, MYL1, DHFR2, ST8SIA5, TCF3, SART1, LRRC18, KCNJ9, ABL2,
FOXF2, NAALADL1, CEP76, SYN2, BSN, NKX6-3, ZNF197, SLC5A5, PALM, SNAPC1, CHRNG, GEMIN4, MBD3, PNLIPRP1, CLIP2, RFC1, DOCK2, APC2, NEK8, USP4, ABL1, CBLN4, PSMG3, NIPSNAP3B, APOA2,
NOTCH1, SRPK3, MRPL12, PIK3CD, PIGW, RNMT, CLXN, PHYH, MACROH2A2, RASGRF1, NAT10, ACTG1, LMO1, SCD5, RRP1B, MEIS2, CA11, TMEM177, CAD, BMP3, OR9Q1, GALR1, HACD1, LRRTM1, TRIM42,
NOXA1, FTCD, SCNN1B, GKAP1, THOP1, XPC, ELAC1, UPF1, GPR3, RNF26, DOK4, ASGR2, KLHDC4, PIK3CG, TBL1Y, RAD23A, DGKQ, GABRA1, NPAS4, SLC39A3, CHST11, ANKMY1, MSC, SP5, NDUFC1,
DUSP12, CCR1, LRRK1, IL12RB1, FGD1, GIT1, SLC26A9, CCDC136, PNPLA1, NOCT, ARX, BEX3, MRAP, GATAD2A, BARX1, AVP, USH1C, LHX5, HAP1, KCNQ3, EBI3, STXBP1, CYLC2, TGS1, PRPF3,
INSR, DHX57, ANKRD9, GPR155, TRPC1, LBX1, OR51B4, MANEAL, SIX4, LMO2, SLC7A9, ALDH3B1, OR8S1, AIPL1, PROP1, SLC36A4, TUBB6, TNNC1, SOX30, SLC10A4, PRTFDC1, LHX2, CSMD2, PKD1L3, FLI1,
NAPSA, PI3, IGSF11, APOC3, NKD2, SH2D6, MMD, RNF125, NDRG2, GPR179, BPNT2, CABP2, WFDC12, TIGD5, WASF3, CNP, PEX5, POLE3, AGPAT2, KRT79, PRDX6, KCNH2, PYGO1, TAS2R1, EPOR,
PRKAG2, SLC16A8, GLRA1, TBP, SPIB, SLC26A10P, C1QTNF5, SLC5A2, TRPM8, NTSR1, MAG, CDCA7, DRC5, KCNK7, TTC23, FLT3, LRRC8C, ZDHHC16, ABCB10, IRX2, UMODL1, GLRB, KNDC1, IL21R, SETDB1,
ZNF781, HOXA6, TUB, BTNL3, RHOJ, SOCS2, COX8C, HASPIN, PURG, SPACA1, WNT11, AK1, NOL4, ANKH, EXOC8, FAM27E5, ALDH5A1, ELOC, RPL36, EFEMP2, HOXD4, RPL19, ESPNL, PUS7, TMEFF1,
BCL6B, SOX18, TNFRSF1B, PLA2G4D, TCAP, B3GNT4, DOHH, ZNF358, RPL12, ZRANB3, IL22RA1, GLT8D1, MSX1, CHERP, UBE2V2, RSPH14, DIRAS1, GFI1, SPECC1, CCDC86, TEX101, WNT6, WDHD1, SAG, KCNG2,
INSM1, HOXA5, CD1A, ACSBG1, KLC1, EIF2S1, GEM, CALN1, ARHGAP10, SNX17, S100A8, FOXM1, ARHGAP4, ZBTB6, DKK3, CUBN, MSR1, SMYD1, PRDX2, PGGHG, KIF17, CDKN1C, KCNK15, ADGRL4, SAP30BP,
BFSP2, KCNG1, TOMM20, CERKL, RPS6KA2, CCL23, DTX3, TRIM46, LRRC8E, VIRMA, DIPK1B, DUX4, CMTM3, PAM, OR9A4, PRG3, ATG4C, ADIPOR2, FAM124A, SGTA, RETN, MUC17, EIF4E2, GBGT1, PSKH2,
NSMAF, TAFA3, HHATL, TPSD1, KRTAP17-1, SMOX, HDC, PPP3CC, MAML2, PLD4, PRKCG, OR4X2, PRRX2, POLR1D, CFTR, MRPL51, RASL12, SNCB, DYRK4, AFG3L2, FCRLA, PRKX, IRF4, SFTPB, XKRYP7,
TEKTL1, LRIT1, TWIST1, SLC4A9, DHPS, ADAM2, HOMER3, TPD52L3, ENTR1, EGFL7, ODF4, SLC35E1, CA2, CD5, SLC49A3, PLXNB3, WDR81, GPRIN3, HAND1, QSOX2, BACH1, DNAJB8, DOCK3, ZNF516, FNDC8,
RPL15, EIF3B, TEAD4, CTXN1, KCNIP3, GNG11, ATF3, IPO4, XRCC3, SEMA5B, RNF214, CST7, NOTCH4, RPIA, HSPB7, SDS, ART5, SPMAP2, CLDN19, PYGM, PGF, RPL8, DDHD1, NCAM1, AKAP3,
KRTAP21-2, HS3ST3B1, SLC5A8, MIGA2, APOA1, SPATA2L, TFF2, RPL7A, FES, TMEM43, SAC3D1, KY, ABCC9, FGD2, FOLR3, AKAP14, KCNJ6, MRPL33, PARD6G, DOK2, EPS8, TRIM36, AK7, PGLYRP4, GNG4,
HOXA3, PTDSS2, NPPC, BHMT2, GPR135, PRLHR, RCE1, DNTT, GPR25, KCNH4, NEIL1, DSCR4, SCUBE1, IRS1, ANGPT4, OSM, TXNRD1, RAD51C, HRAS, PRDM13, GPLD1, RAB11B, ARL4C, RPUSD4, CHST10,
PRG2, WDR4, SMARCA4, HTR6, MBD3L1, SLC22A3, GPR62, CEBPD, CSF2RB, DNER, AIRE, TMEM68, PTPRO, BUD13, CDK9, ZNF445, KLB, KHSRP, PIWIL1, ADAMTS5, TTC7B, EN1, ATIC, MRPL15, GZMM,
TNNT3, TYROBP, STAB1, CHD1L, GADL1, DNAI2, ERC2, FXYD4, SPEF1, COQ2, AASDHPPT, CILP2, COL8A2, SUPT7L, UBASH3A, GPATCH4, RNF126, RGS11, ADGRB1, MYC, OTX2, GTF3C2, CAPN12, ARHGEF15, SNAI1,
CCT3, SLC35F3, MAPK8IP1, HSPA4L, KRTAP10-8, PLEKHH2, CAMK4, LTBR, OSBPL6, TAF5L, KEL, FGF3, CACNA1A, FGF19, SEC14L5, TNFRSF13B, ATG4D, SALL3, NTNG2, CLPP, SFXN2, H2AC21, ZNF414, ELAVL1, LYL1,
LCN10, DGKD, C1QTNF8, RALBP1, ASGR1, TENT5D, FOXN4, GPR137B, TRIM2, PROX1, GPR161, SLC25A15, ZNF792, MYH13, LSM4, TMEM158, DMRTB1, CBFA2T3, TMEM33, STK17A, IL10RA, STRN4, KHDRBS1, PKNOX2, DGKB,
ACADL, FLRT1, TRAF2, CCNB3, TYRO3, TLE2, ELL, HTRA2, SV2A, RAB11FIP3, CATSPERT, CLDN14, VAX1, CTSG, TXNRD3, TSEN2, CCN4, C3AR1, ELOVL2, RNF19A, GNPDA2, HOXD8, WDR43, COPS5, EMX1,
HCN2, OR4K17, HAPLN3, PNLDC1, INTS8, LHX1, CTNNB1, KCNK12, CRHR1, JAKMIP1, RGS20, KIF5A, S100A9, ARHGAP45, SLC11A1, SUFU, TMEM100, NOP53, CLEC4G, GJA4, TMEM38A, DRD4, FAM43B, CCDC106, WNT3,
RRM2B, REEP1, MNAT1, GTPBP4, CD302, FER, OPRK1, CDC6, SLC26A1, RTP3, RGS7, ZNF496, SOX7, OTC, NCAPH, MRPS24, PRR7, ZNF521, NPM2, KPNA2, INTS2, POLQ, EXOSC2, KLHL23, MAS1,
KLF11, CDCA7L, COMP, SLC7A6, DZIP1L, GALNT9, CISD1, SH3GL3, CNTNAP3B, ANKRD46, ITGAM, ODAD2, PARP1, SOX15, TSPAN31, OR4C16, RPL9P7, NKX6-1, SETD7, CCKBR, HLX, MGAT2, ZNF23, TRPM3, ADNP2,
CGREF1, RASGRP4, KLC2, FAM131C, PTPN21, PDLIM2, PCGF6, ZFYVE27, RUNDC3A, TRIM67, PAK5, ICAM2, GAL3ST1, SLC41A3, MPZ, CSN2, SIGLEC8, CPNE3, RPP30, LOXL3, HIF3A, SAA4, NFE2, FBXL6, IL18RAP,
RELA, RBPMS2, FBN2, OR5M9, IL12A, PLEK, GPR4, ENTPD1, NUMBL, PTBP1, APOBEC4, CRHR2, AKAP4, PCSK9, OR13J1, UTS2R, PNMA2, IL11, SLC39A6, COMMD5, KIRREL2, GTF3C4, SLC16A3, GPR84, ENDOG,
BTNL9, HMGA1, SACS, FABP1, SLC25A20, ARRDC2, ZNF653, CLDN5, RPL38, NUDT11, RSPO1, CA9, SLC10A2, SIPA1L1, OR9A2, RIDA, SLC18A2, H2BC26, VWCE, WSCD1, ST6GALNAC1, COL6A3, COX6B2, TNFRSF4, CLEC14A,
TNR, FGF11, FZD10, FAM9B, MRPL48, ME2, SURF2, CFAP70, TSGA10, TMIE, EPHA4, TAS2R41, TACC3, MBOAT2, TDP1, EGFR, MDH2, PELI2, PROS1, TEX10, ITM2C, PRDM16, LDHAL6A, TESC, SLC29A4,
OR51A7, ADCY1, NKIRAS2, POU2F2, CXCR6, CTDP1, SPHK1, NRXN2, EEF2, ASPHD1, TMEM119, SHANK1, RPL7, RPS28, CNTFR, SGO1, GPX5, EID2B, NLRP12, RHBDL1, SEC14L4, FXYD2, HOOK3, PRPH, TTLL11,
FKBP4, APCDD1, CNOT6L, WTIP, L1TD1, ADAT3, RIPOR1, POLR3C, ZAN, AFAP1, HOXD13, NARS2, SLC8A3, RHO, HCK, XKR3, TNFSF4, EPHB2, HOXD9, VRK1, TEX2, MED12L, GRAMD1B, PCBP3, MBD1,
SLC27A6, TTLL12, WDR89, SPAG9, PPP2R3C, IL16, HPCA, KIF1A, RGS12, TBXT, CDH22, OR4S1, ZNF497, ALPI, MTFR1, WRNIP1, ANKDD1A, CD3G, NUF2, MED6, INSRR, MTX1, GDAP1, CYP8B1, VTN,
AOAH, HCRTR1, NME1, STRAP, ATCAY, FEZF2, NT5DC1, RASGRF2, TRPT1, SEZ6L, RDM1, CHEK1, KCTD11, ITPKA, GPR142, TYSND1, SLC22A2, MCHR2, HIC1, ZDHHC12, PXDN, MYBPH, ADAM15, LY96, LDOC1,
BCAN, GRID1, NR5A1, ADPRH, SULF1, SERPINA4, STK32C, SLC12A3, KRT82, SORBS3, CHRNA6, CASP8, BTK, DOK6, COL4A4, RAB39B, ADI1, BTN1A1, RTL8A, CNIH3, LRIG1, NT5C1A, CBX3, MAGEE1, TMEM163,
OXSM, OR4K1, OR11H6, CEP170, HNF1B, SCUBE3, IRF5, CR2, UBE2E1, H1-8, FASTKD4, RPP40, PQBP1, ZIC5, ANKRD33, SPTBN5, POLD1, CSF3R, SLC22A1, TCF7L1, EBAG9, CD3D, CCDC50, ARTN, SORCS3,
SLCO1B1, IL24, TGFB1, NCK1, KRTAP3-1, PMCHL2, EMX2, FN1, RNASEH1, NETO1, MRC2, COLEC11, HTRA3, ERAS, IL17F, SLC12A5, CFAP263, SGCB, EVC2, OR51I2, AKNA, NOL10, ACTB, IL18R1, SP8,
AVPI1, ZDHHC19, TSGA13, CTLA4, IRX1, OR2C1, LRTM1, COL1A2, WNT5B, VHL, EN2, ATP11A, SLC30A3, DHODH, NCAPD2, TMED1, ZNF660, OR6T1, EEF1B2, ENTHD1, STRN, KRT32, PLCG2, MAP3K10, NKX6-2,
FGG, CDV3, GJB3, F11, COL6A1, DLK1, MTHFD1, ARL10, CEP72, LHX3, ANKRD53, NXN, BOLA1, SHC2, IER2, LYSMD4, OR52A1, CACNB4, CYP26B1, CD300A, GSDME, ELF4, ADPRHL1, PCDH9, HOXD1,
RECK, ADAMTSL5, POLR1E, GPR83, RUNDC3B, VIP, POU3F2, BNIP2, CRYBA2, LENG9, SYNGR3, BTAF1, TMOD2, PITPNM3, EDIL3, SRP68, EXOSC1, KRTAP12-4, CPNE4, LCK, ITPRID1, ATRNL1, RIN3, SYCP2L, MAEL,
GNGT2, RTP1, PRR11, MAFF, LIX1L, PSMB7, WFDC1, CDH6, RBM38, ZNF665, UNC93B1, UPB1, ZFPM1, CHAF1A, KRTCAP2, DDX52, TAF7L, DPYSL4, FEV, NRG4, BRIP1, ZNF512B, LIMS2, ATP1B2, INTS12,
HEXIM2, ZNF514, CYTL1, CYP1A2, HYLS1, RELN, CYRIA, MMP1, URB1, USHBP1, HHIP, ADCYAP1R1, OR6C76, PI4K2A, CCKAR, NFATC1, ITGA11, ITGA9, GJA1, SLC35F2, SHC3, APBA1, IRF2BP2, GSX2, MTHFD1L,
HMGA2, GHRH, FOXL2, NPR1, LGI3, TBC1D14, SNRPA, WNK3, SCNM1, RPS19, TIGD4, FAS, ANKRD2, GNAL, CFAP100, KCNQ5, STAB2, ROCK1, NLRP11, ZNF382, ROCK2, FARSB, FOSL1, CNTNAP2, HMGB3,
S100B, SMOC2, TRAP1, ICAM3, SDAD1, TREH, SPON2, MITF, DISC1, SIGLEC12, SLC2A3, EBPL, ALG9, RGN, GPR176, PDE4C, PDE1A, C8A, SLC68A1, AFG2A, DLEC1, NLE1, CSTF3, IGFBP6, RBMXL2,
HMCN1, PRKCQ, PAK3, SOX3, NEK3, NTSR2, HPRT1, MAB21L2, ABCA8, GFPT2, CD3E, NOG, SNX8, PAICS, PMVK, ZDHHC2, SELPLG, TSC1, HS6ST2, PITX2, DPEP3, CKM, PRMT3, PAPPA, SLC5A10,
CRCT1, POU3F3, OR8K5, HMHB1, NARF, LDB1, PBX4, CACYBP, H1-9P, HEXD, CYP11A1, PLK3, ESRRA, CBL, UACA, TREM1, DTNB, MSRB3, OR4D9, ADGRL1, ILF3, GABBR2, SI, ERCC2, MAGEC3,
SLC43A1, MRPL9, TRPC4, RAPGEFL1, MRGPRD, GPR88, NT5C, MYOC, HGS, PDZD4, NUP188, BTRC, KRT10, ASAH2B, BPI, RAB5A, MAGI1, KCNK2, COL16A1, ST3GAL6, PTGFR, TRAPPC4, AQP8, PCDH15, GYG2,
DNTTIP1, CACNA1S, SLC2A5, UBAP2L, RPS6KA4, KLK13, FDXR, OPN1SW, COL4A1, ADAMTS3, FYN, CCNP, TLCD3B, OR10H3, DNAH11, CTAG2, SEPTIN4, SH2B3, TEX13B, ADAM33, NR5A2, NUCLEOLIN, UCP1, DERA, IARS1,
POLR1H, TNIP3, ITGA4, NOL11, SPTAN1, SCN3B, INSL3, SMAD9, MYLK2, CDH8, RNF19B, DNASE1L3, DLC1, PTPRE, SPAG6, ZNF136, NMNAT2, SSTR3, PLEKHN1, SLC37A4, RDX, PTGES, NBN, SLC36A2, TNFRSF10D,
SLC17A7, SLITRK4, ADCY7, DCHS2, GDF2, NOS3, FZD8, COL6A2, LIF, BRD3, DSG4, PTGS2, ERLIN1, ALDH1L1, PLCE1, MOCS3, EDAR, ADORA2B, ZBTB10, HOXA7, HDAC11, KCND3, OTOP3, PDGFRB, TIMM9,
GYPC, ANGPTL4, TOMM22, LGALS7, BRSK2, MYOM3, FAM20A, ADAM32, ADCYAP1, PRSS12, DLAT, ZNF683, KLRG1, WAS, AXIN2, MARCO, CCDC82, TLR4, BMP4, CDX1, CYP1A1, SULT4A1, TNFSF9, TAFA5, H19,
INA, PWWP3B, LAMP3, PNMA1, CFI, ADAMTSL4, MYO7A, CALB2, B4GALNT2, CFP, SPOCD1, TLR3, ZCWPW1, POGK, NLRP1, EPHA3, WFIKKN2, BIN1, GPR153, CALML5, KCNMB4, ANXA13, TNFAIP3, SIRPD, MMP9,
ENOPH1, DERL3, SACK1A, HSPB2, DNAJC5, PTPRB, TBC1D21, JSRP1, SAFB, NRN1, KBTBD2, CA10, SOCS5, ABTB3, SORBS1, SPATA18, CRNN, DNAJC18, COL9A3, VHLL, RASGEF1A, KCTD5, CEBPG, ASB16, GDF11,
KATNAL2, GPC2, OR8D2, MYO18B, CPNE9, MICALL1, SOX6, MEOX1, IDUA, CHRDL1, IL1RAPL1, ATP10A, MFAP2, ARHGAP28, IL25, COL9A1, BDNF, SERPINB3, PROZ, MED22, ABCA9, SMARCD3, TRIM65, RUNX3, TCEAL9,
STK33, POU2AF1, LHFPL6, SLC38A3, GIPR, CAMK2B, PRKACG, TCN1, TSPYL4, CNKSR2, FBN1, GPR174, CCBE1, LHX8, CSRP3, OR51S1, GRIA2, SLC1A3, HTR1D, RNASEH2A, ELOVL4, ADD2, MAPK4, ARHGEF4, ALOX15,
AXL, OTULINL, PAX6, TFAP2D, SLC47A1, PLAT, P2RX5, BCAT1, CPS1, STXBP6, KLHL21, SYK, CLGN, TBX4, DNAI4, PCDH7, EIF4A3, PDS5A, TCF4, IGFBPL1, GAL3ST2, BGN, TLE4, CDCA3, MAP3K14,
DENND2C, OR52I1, CXCL1, EYA2, ICAM1, SLC26A3, UPP1, DCLK1, KRT26, ADAMTS9, CYP2S1, MEX3B, MME, SERPINB2, STAC, SOCS3, OR51F2, ZBED4, CACNA2D1, PGLS, VIM, B3GNT5, CNTNAP3, ZNF471, MAGEB6,
ADAM12, AKT3, LRRN2, SLC6A11, PALM2AKAP2, GAL, ZNF415, APBA2
